GO term: forward locomotion
Species: Caenorhabditis elegans
Database: Gene Ontology annotations
Description: Anterior movement of an organism, following the direction of the head of the animal.
Identifier: GO:0043056
Parent terms: is a directional locomotion
Aspect: biological process
Evidence codes: IMP mutant phenotype

Genes annotated directly (2):
- dys-1 (Dystrophin;Dystrophin-1): involved in, IMP PMID:9933302
- glr-1 (Glutamate receptor 1): involved in, IMP PMID:12123612
